# nuclear factor kappa B signaling pathway

Organism: Mus musculus
Source: Rat Genome Database Pathway Ontology annotations
Evidence codes: IMP mutant phenotype; ISO sequence orthology

NF-kB signaling plays an essential role in the mammalian immune system. The classical/canonical pathway, downstream but not exclusively of tumor necrosis factor/receptor 1 signaling, is regarded as a paradigm of NF-kB signaling. The classical and the non-classical pathway downstream of a subset of Tnf receptor superfamily, share similar sets of core components, albeit in distinct ways. Collectively they regulate the expression of a vast array of genes.

Genes annotated directly (25):
- Map3k14 (mitogen-activated protein kinase kinase kinase 14): ISO from PID; ISO PMID:18267068
- Ikbkg (inhibitor of kappaB kinase gamma): ISO from PID; ISO PMID:18267068
- Rbck1 (RanBP-type and C3HC4-type zinc finger containing 1): ISO PMID:23085193
- Nfkb1 (nuclear factor of kappa light polypeptide gene enhancer in B cells 1, p105): IMP PMID:23975431; ISO from PID; ISO PMID:18267068
- Rela (Rela proto-oncogene, NFKB subunit): ISO from PID; ISO PMID:18267068
- Cul1 (cullin 1): ISO PMID:21135871
- Chuk (conserved helix-loop-helix ubiquitous kinase): ISO from PID; ISO PMID:18267068
- Btrc (beta-transducin repeat containing protein): ISO PMID:21135871
- Nfkbib (nuclear factor of kappa light polypeptide gene enhancer in B cells inhibitor, beta): ISO PMID:18267068
- Rbx1 (ring-box 1): ISO PMID:21135871
- Skp1 (S-phase kinase-associated protein 1): ISO PMID:21135871
- Rnf31 (ring finger protein 31): ISO PMID:23085193
- Relb (Relb proto-oncogene, NFKB subunit): ISO from PID; ISO PMID:18267068
- Tab3 (TGF-beta activated kinase 1/MAP3K7 binding protein 3): ISO PMID:21135871
- Nfkb2 (nuclear factor of kappa light polypeptide gene enhancer in B cells 2, p49/p100): ISO from PID; ISO PMID:18267068
- Ikbkb (inhibitor of kappaB kinase beta): ISO from PID; ISO PMID:18267068
- Tab2 (TGF-beta activated kinase 1/MAP3K7 binding protein 2): ISO PMID:21135871
- Nfkbie (nuclear factor of kappa light polypeptide gene enhancer in B cells inhibitor, epsilon): ISO PMID:18267068
- Sharpin (SHANK-associated RH domain interacting protein): ISO PMID:23085193
- Rel (Rel proto-oncogene, NFKB subunit): ISO from PID; ISO PMID:18267068
- Irf1 (interferon regulatory factor 1): ISO PMID:15141302
- Nfkbia (nuclear factor of kappa light polypeptide gene enhancer in B cells inhibitor, alpha): ISO from PID; ISO PMID:18267068
- Cyld (CYLD lysine 63 deubiquitinase): ISO from PID; ISO PMID:21119682; ISO PMID:23312890
- Tab1 (TGF-beta activated kinase 1/MAP3K7 binding protein 1): ISO PMID:21135871
- Map3k7 (mitogen-activated protein kinase kinase kinase 7): ISO PMID:21135871; ISO PMID:30854566

Genes annotated directly: ISO from PID (27):
Arrb2, Tnfaip3, Prkca, Erc1, Sspo, Malt1, Lck, Csnk2a2, Traf6, Xpo1, Ripk2, Nod2, Csnk2a1, Syk, Atm, Mapk14, Tnf, Birc2, Csnk2b, Ube2d3, Bcl3, Tnfrsf1a, Src, Ran, Pik3ca,
Pik3r1, Bcl10

Identifier: PW:0000499
Parent terms: is a transcription factor mediated signaling pathway; is a signaling pathway pertinent to immunity; is a transcription pathway via transcription factor mediated signaling
